protein-lysine N-methyltransferase activity
Nakaseomyces glabratus CBS 138, Gene Ontology annotations

Catalysis of the transfer of a methyl group from S-adenosyl-L-methionine to the epsilon-amino group of a lysine residue in a protein substrate.

Identifier: GO:0016279
Synonyms: protein (lysine) methyltransferase activity; protein lysine methylase activity
Parent terms: is a protein methyltransferase activity; is a lysine N-methyltransferase activity
Child terms with annotated genes: histone H3K4 methyltransferase activity (1)
Aspect: molecular function
Evidence codes: IEA electronic annotation

Genes annotated directly (1):
- CAGL0F08525g: enables, IEA

Further genes annotated to more specific terms (1):
- SET1 (histone methyltransferase SET1)
